Mucous polyp of cervix
Homo sapiens, Enrichr library PheWeb 2019

Set type: genes mapped to variants associated with a trait
Resource: http://pheweb.sph.umich.edu/

Genes (34):
- RIPPLY1 (ripply transcriptional repressor 1)
- CTH (cystathionine gamma-lyase)
- POFUT3 (protein O-fucosyltransferase 3)
- CLDN2 (claudin 2)
- PWWP3B (PWWP domain containing 3B)
- UHRF2 (ubiquitin like with PHD and ring finger domains 2)
- RP11-147C23.1
- BACH1 (BTB domain and CNC homolog 1)
- ALDH1B1 (aldehyde dehydrogenase 1 family member B1)
- TMPRSS4 (transmembrane serine protease 4)
- TLR3 (toll like receptor 3)
- TAAR2 (trace amine associated receptor 2)
- PDZRN4 (PDZ domain containing ring finger 4)
- GRID1 (glutamate ionotropic receptor delta type subunit 1)
- ADK (adenosine kinase)
- NHEJ1 (non-homologous end joining factor 1)
- GEMIN8 (gem nuclear organelle associated protein 8)
- IL33 (interleukin 33)
- AL117190.2
- GRAMD2B (GRAM domain containing 2B)
- TAAR1 (trace amine associated receptor 1)
- ATP1A1 (ATPase Na+/K+ transporting subunit alpha 1)
- GNPTAB (N-acetylglucosamine-1-phosphate transferase subunits alpha and beta)
- KCNE4 (potassium voltage-gated channel subfamily E regulatory subunit 4)
- EYS (EGF-like photoreceptor maintenance factor)
- NEK6 (NIMA related kinase 6)
- ACSL3 (acyl-CoA synthetase long chain family member 3)
- KCNN2 (potassium calcium-activated channel subfamily N member 2)
- MSI2 (musashi RNA binding protein 2)
- SLC23A3 (solute carrier family 23 member 3)
- VNN1 (vanin 1)
- MORC4 (MORC family CW-type zinc finger 4)
- TBC1D8B (TBC1 domain family member 8B)
- GLDC (glycine decarboxylase)
